Curated gene-disease associations, DisGeNET
Organism: Homo sapiens
Each line gives the genes, then the name.

TMEM70 -> Encephalocardiomyopathy, Mitochondrial, Neonatal, Due To Atp Synthase Deficiency
FLVCR2 -> Encephaloclastic Proliferative Vasculopathy
FGFR1, KRAS -> Encephalocraniocutaneous lipomatosis
IDH1, IDH2 -> Enchondroma
TP63 -> Endocrine Breast Diseases
PRKAR1A -> Endocrine Gland Neoplasms
GNAS, CPE, MTOR -> Endocrine System Diseases
CILK1 -> Endocrine-Cerebroosteodysplasia
CGA -> Endometrial Diseases
SMARCA4 -> Endometrial stromal sarcoma, high grade
NR2E3 -> Enhanced S-Cone Syndrome
FOXI1, KCNJ10, SLC26A4 -> Enlarged Vestibular Aqueduct
ACTG1 -> Enlarged ventricles (in some patients)
TNFSF15 -> Enteritis
NLRC4, IL10 -> Enterocolitis
TMPRSS15 -> Enterokinase Deficiency
STAT5B -> Enteropathy-Associated T-Cell Lymphoma
RAI1 -> Environmental Sleep Disorder
HLA-DQA1, HLA-DRB1 -> Eosinophilia-Myalgia Syndrome
HLA-DQA1, HLA-DRB1 -> Eosinophilia-Myalgia Syndrome, L-Tryptophan-Related
MYD88 -> Eosinophilic Pneumonia
FIP1L1, PDGFRA -> Eosinophilic leukemia
CAPN3 -> Eosinophilic myositis (disorder)
CASP3, CDH1, NOS2 -> Eperythrozoonosis
PLEC -> Epidermolysa bullosa simplex and limb girdle muscular dystrophy
COL7A1, MMP1 -> Epidermolysis Bullosa Dystrophica
COL7A1, MMP1 -> Epidermolysis Bullosa Dystrophica Inversa, Autosomal Recessive
COL7A1, MMP1 -> Epidermolysis Bullosa Dystrophica, Autosomal Recessive, Localisata Variant
KRT14, KRT5, ITGB4 -> Epidermolysis Bullosa Herpetiformis Dowling-Meara
COL7A1 -> Epidermolysis Bullosa Pruriginosa
KRT14, KRT5, ITGB4 -> Epidermolysis Bullosa Simplex Kobner
COL7A1 -> Epidermolysis Bullosa Simplex Superficialis
PLEC, ITGB4 -> Epidermolysis Bullosa Simplex With Pyloric Atresia
KRT5 -> Epidermolysis Bullosa Simplex with Migratory Circinate Erythema
COL7A1 -> Epidermolysis Bullosa With Congenital Localized Absence Of Skin And Deformity Of Nails
LAMC2 -> Epidermolysis bullosa inversa dystrophica
KRT5, KRT14 -> Epidermolysis bullosa simplex with mottled pigmentation
PLEC -> Epidermolysis bullosa simplex, Ogna type
ITGB4, ITGA6, PLEC -> Epidermolysis bullosa with pyloric atresia
DSP, JUP -> Epidermolysis bullosa, lethal acantholytic
